# importazole

Organism: Homo sapiens
Source: Probes & Drugs

Targets (7):
- MAPT (microtubule associated protein tau): biochemical pActivity 5.5
- RORC (RAR related orphan receptor C): biochemical pActivity 4.45
- KMT2A (lysine methyltransferase 2A): biochemical pActivity 4.9
- GAA (alpha glucosidase): biochemical pActivity 4.55
- ALOX15 (arachidonate 15-lipoxygenase): biochemical pActivity 4.4
- HSD17B10 (hydroxysteroid 17-beta dehydrogenase 10): biochemical pActivity 4.5
- KDM4E (lysine demethylase 4E): biochemical pActivity 4.6
